gene expression
Aspergillus nidulans FGSC A4, Gene Ontology annotations

The process in which a gene's sequence is converted into a mature gene product (protein or RNA). This includes the production of an RNA transcript and its processing, as well as translation and maturation for protein-coding genes.

Identifier: GO:0010467
Parent terms: is a macromolecule biosynthetic process
Child terms with annotated genes: RNA-templated transcription (2); DNA-templated transcription (463); RNA processing (410); mRNA export from nucleus (28); protein maturation (154); mitochondrial gene expression (53); protein biosynthetic process (243)
Aspect: biological process
Further genes annotated only to more specific terms: 1249
Evidence codes: IEA electronic annotation

Genes annotated directly (2):
- dcl2: involved in, IEA
- prp5: involved in, IEA
